Gene set: PERIPHERAL NERVOUS SYSTEM DISEASE
Species: Homo sapiens
Database: Enrichr library Jensen DISEASES Experimental 2025
Set type: genes associated with a disease
Resource: http://diseases.jensenlab.org/

Genes (130):
- ABCA12 (ATP binding cassette subfamily A member 12)
- ACTL9 (actin like 9)
- ADAMTS10 (ADAM metallopeptidase with thrombospondin type 1 motif 10)
- ADAMTS17 (ADAM metallopeptidase with thrombospondin type 1 motif 17)
- AEBP1 (AE binding protein 1)
- ANKRD30A (ankyrin repeat domain 30A)
- ANXA9 (annexin A9)
- AOC1 (amine oxidase copper containing 1)
- APTX (aprataxin)
- ATF6B (activating transcription factor 6 beta)
- ATP1B2 (ATPase Na+/K+ transporting subunit beta 2)
- ATP6V1G2 (ATPase H+ transporting V1 subunit G2)
- BARD1 (BRCA1 associated RING domain 1)
- BNIPL (BCL2 interacting protein like)
- C1orf56 (chromosome 1 open reading frame 56)
- C4A (complement C4A (Chido/Rodgers blood group))
- C4B (complement C4B (Chido/Rodgers blood group))
- CD68 (CD68 molecule)
- CDC42SE1 (CDC42 small effector 1)
- CEP72 (centrosomal protein 72)
- CERS2 (ceramide synthase 2)
- COL11A1 (collagen type XI alpha 1 chain)
- CPZ (carboxypeptidase Z)
- CTXND2 (cortexin domain containing 2)
- CYP21A2 (cytochrome P450 family 21 subfamily A member 2)
- DBNL (drebrin like)
- DDX39B (DExD-box helicase 39B)
- DNAH2 (dynein axonemal heavy chain 2)
- DXO (decapping exoribonuclease)
- EFEMP1 (EGF-like fibulin extracellular matrix protein 1)
- EFNB3 (ephrin B3)
- EIF4A1 (eukaryotic translation initiation factor 4A1)
- ERG28 (ergosterol biosynthesis 28 homolog)
- EVX2 (even-skipped homeobox 2)
- FANCA (FA complementation group A)
- FAT3 (FAT atypical cadherin 3)
- FKBPL (FKBP prolyl isomerase like)
- FLVCR2 (FLVCR choline and putative heme transporter 2)
- FXR2 (FMR1 autosomal homolog 2)
- GABPB2 (GA binding protein transcription factor subunit beta 2)
- GCK (glucokinase)
- GIMAP5 (GTPase, IMAP family member 5)
- GPR78 (G protein-coupled receptor 78)
- GRID2 (glutamate ionotropic receptor delta type subunit 2)
- HACE1 (HECT domain and ankyrin repeat containing E3 ubiquitin protein ligase 1)
- HLA-DQA1 (major histocompatibility complex, class II, DQ alpha 1)
- HLA-DRB1 (major histocompatibility complex, class II, DR beta 1)
- HLA-DRB5 (major histocompatibility complex, class II, DR beta 5)
- HMX1 (H6 family homeobox 1)
- HOXD10 (homeobox D10)
- HOXD11 (homeobox D11)
- HOXD12 (homeobox D12)
- HOXD13 (homeobox D13)
- HOXD8 (homeobox D8)
- HOXD9 (homeobox D9)
- HSD17B12 (hydroxysteroid 17-beta dehydrogenase 12)
- HYDIN (HYDIN axonemal central pair apparatus protein)
- IFT43 (intraflagellar transport 43)
- IL34 (interleukin 34)
- ITGB5 (integrin subunit beta 5)
- KALRN (kalirin RhoGEF kinase)
- KCNH2 (potassium voltage-gated channel subfamily H member 2)
- LIN28B (lin-28 RNA binding posttranscriptional regulator B)
- LMO1 (LIM domain only 1)
- LMX1A (LIM homeobox transcription factor 1 alpha)
- LNPK (lunapark, ER junction formation factor)
- LRIG2 (leucine rich repeats and immunoglobulin like domains 2)
- LTA (lymphotoxin alpha)
- LTBP1 (latent transforming growth factor beta binding protein 1)
- MAGI3 (membrane associated guanylate kinase, WW and PDZ domain containing 3)
- MC1R (melanocortin 1 receptor)
- MCCD1 (mitochondrial coiled-coil domain 1)
- MED30 (mediator complex subunit 30)
- MICB (MHC class I polypeptide-related sequence B)
- MINDY1 (MINDY lysine 48 deubiquitinase 1)
- MLLT11 (MLLT11 transcription factor 7 cofactor)
- MMP20 (matrix metallopeptidase 20)
- MMP27 (matrix metallopeptidase 27)
- MMP7 (matrix metallopeptidase 7)
- MPDU1 (mannose-P-dolichol utilization defect 1)
- MTSS2 (MTSS I-BAR domain containing 2)
- MYL7 (myosin light chain 7)
- MYO1F (myosin IF)
- NDUFAF6 (NADH:ubiquinone oxidoreductase complex assembly factor 6)
- NFKBIL1 (NFKB inhibitor like 1)
- OLFM3 (olfactomedin 3)
- PGAM2 (phosphoglycerate mutase 2)
- PNPT1 (polyribonucleotide nucleotidyltransferase 1)
- POLD2 (DNA polymerase delta 2, accessory subunit)
- POLM (DNA polymerase mu)
- PPT2 (palmitoyl-protein thioesterase 2)
- PRL (prolactin)
- PRRT1 (proline rich transmembrane protein 1)
- PRUNE1 (prune exopolyphosphatase 1)
- RIC3 (RIC3 acetylcholine receptor chaperone)
- RSRC1 (arginine and serine rich coiled-coil 1)
- SAT2 (spermidine/spermine N1-acetyltransferase family member 2)
- SCG2 (secretogranin II)
- SCN7A (sodium voltage-gated channel alpha subunit 7)
- SETDB1 (SET domain bifurcated histone lysine methyltransferase 1)
- SH3PXD2A (SH3 and PX domains 2A)
- SHBG (sex hormone binding globulin)
- SLC30A8 (solute carrier family 30 member 8)
- SLC9A3 (solute carrier family 9 member A3)
- SLK (STE20 like kinase)
- SMAD6 (SMAD family member 6)
- SOX15 (SRY-box transcription factor 15)
- SPDYE1 (speedy/RINGO cell cycle regulator family member E1)
- SPIRE2 (spire type actin nucleation factor 2)
- STK33 (serine/threonine kinase 33)
- STN1 (STN1 subunit of CST complex)
- TBX18 (T-box transcription factor 18)
- TCF25 (TCF25 ribosome quality control complex subunit)
- TMEM176A (transmembrane protein 176A)
- TMEM176B (transmembrane protein 176B)
- TMEM215 (transmembrane protein 215)
- TNXB (tenascin XB)
- TP53 (tumor protein p53)
- TP53INP1 (tumor protein p53 inducible nuclear protein 1)
- TPPP (tubulin polymerization promoting protein)
- TRMT44 (tRNA methyltransferase 44 homolog)
- TTLL5 (tubulin tyrosine ligase like 5)
- TUBB3 (tubulin beta 3 class III)
- UMPS (uridine monophosphate synthetase)
- VAC14 (VAC14 component of PIKFYVE complex)
- WHR1 (winged helix repair factor 1)
- WRAP53 (WD repeat containing antisense to TP53)
- XIRP2 (xin actin binding repeat containing 2)
- YKT6 (YKT6 vesicular SNARE protein)
- ZNF414 (zinc finger protein 414)
